Organism: Homo sapiens
Source: miEAA, miRPathDB Reactome mature

microRNAs (17):
- hsa-miR-100-5p
- hsa-miR-1238-5p
- hsa-miR-149-5p
- hsa-miR-193b-3p
- hsa-miR-200b-3p
- hsa-miR-200c-3p
- hsa-miR-331-3p
- hsa-miR-429
- hsa-miR-4641
- hsa-miR-4724-5p
- hsa-miR-484
- hsa-miR-5003-5p
- hsa-miR-615-3p
- hsa-miR-6716-5p
- hsa-miR-6750-5p
- hsa-miR-6822-5p
- hsa-miR-760

microRNA set: HSF1-dependent transactivation
